Relations of Homo sapiens UNC13C in curated interaction databases, through Pathway Commons

UNC13C interacts with FZR1 (BioGRID) [PMID 33306668]; H1-1 (IntAct/BioGRID) [PMID 30021884]; PRKCSH (IntAct/BioGRID) [PMID 30021884]; RPLP2 (IntAct/BioGRID) [PMID 30021884].